positive regulation of meiotic DNA double-strand break formation
Rattus norvegicus, Gene Ontology annotations

Any process that activates or increases the frequency, rate or extent of meiotic DNA double-strand break formation.

Identifier: GO:1903343
Synonyms: up regulation of meiotic DNA double-strand break formation; up-regulation of meiotic DNA double-strand break formation; upregulation of meiotic DNA double-strand break formation
Parent terms: is a positive regulation of DNA metabolic process; is a positive regulation of cell cycle process; is a regulation of meiotic DNA double-strand break formation; is a positive regulation of reproductive process
Regulates: positively regulates meiotic DNA double-strand break formation
Aspect: biological process
Evidence codes: ISO sequence orthology

Genes annotated directly (1):
- Ankrd31 (ankyrin repeat domain 31): involved in, ISO
